microRNA set: ZNF74
Species: Homo sapiens
Database: miEAA, miRTarBase mature

microRNAs (38):
- hsa-miR-122-5p
- hsa-miR-1245b-5p
- hsa-miR-125a-3p
- hsa-miR-143-5p
- hsa-miR-215-3p
- hsa-miR-3131
- hsa-miR-3135b
- hsa-miR-3142
- hsa-miR-3194-3p
- hsa-miR-3652
- hsa-miR-3907
- hsa-miR-4251
- hsa-miR-4303
- hsa-miR-4329
- hsa-miR-4430
- hsa-miR-4493
- hsa-miR-4524a-3p
- hsa-miR-4524b-3p
- hsa-miR-4760-5p
- hsa-miR-4762-3p
- hsa-miR-5004-5p
- hsa-miR-500b-3p
- hsa-miR-504-3p
- hsa-miR-5691
- hsa-miR-5698
- hsa-miR-605-3p
- hsa-miR-611
- hsa-miR-6126
- hsa-miR-6499-3p
- hsa-miR-6761-5p
- hsa-miR-6773-3p
- hsa-miR-6805-3p
- hsa-miR-6812-3p
- hsa-miR-6823-5p
- hsa-miR-6879-3p
- hsa-miR-8061
- hsa-miR-8068
- hsa-miR-98-5p
